Therapy-Related Myelodysplastic Syndrome
Homo sapiens, Harmonizome dataset DisGeNET Gene-Disease Associations

Link: https://www.disgenet.org/browser/0/1/0/C1292780
Set type: disease
Association: gene-disease associations curated from genetic association studies
Measurement: genetic association by data aggregation from genome-wide association and other genetic association studies

Genes (40):
- PAFAH1B1 (platelet activating factor acetylhydrolase 1b regulatory subunit 1)
- YWHAE (tyrosine 3-monooxygenase/tryptophan 5-monooxygenase activation protein epsilon)
- ENPEP (glutamyl aminopeptidase)
- TP53 (tumor protein p53)
- RAD51 (RAD51 recombinase)
- CDKN2A (cyclin dependent kinase inhibitor 2A)
- BRCA2 (BRCA2 DNA repair associated)
- KMT2A (lysine methyltransferase 2A)
- SF3B1 (splicing factor 3b subunit 1)
- TET2 (tet methylcytosine dioxygenase 2)
- FANCB (FA complementation group B)
- CREBBP (CREB binding lysine acetyltransferase)
- MRPL28 (mitochondrial ribosomal protein L28)
- MYH11 (myosin heavy chain 11)
- NSD3 (nuclear receptor binding SET domain protein 3)
- MOGS (mannosyl-oligosaccharide glucosidase)
- ASXL1 (ASXL transcriptional regulator 1)
- CD38 (CD38 molecule)
- PARP1 (poly(ADP-ribose) polymerase 1)
- KAT6B (lysine acetyltransferase 6B)
- RPL22 (ribosomal protein L22)
- HDAC9 (histone deacetylase 9)
- CSF2 (colony stimulating factor 2)
- PPM1D (protein phosphatase, Mg2+/Mn2+ dependent 1D)
- PCBP4 (poly(rC) binding protein 4)
- DERL1 (derlin 1)
- KAT6A (lysine acetyltransferase 6A)
- PTPN11 (protein tyrosine phosphatase non-receptor type 11)
- RUNX1 (RUNX family transcription factor 1)
- PAG1 (phosphoprotein membrane anchor with glycosphingolipid microdomains 1)
- NXT1 (nuclear transport factor 2 like export factor 1)
- BRCA1 (BRCA1 DNA repair associated)
- OPN1LW (opsin 1, long wave sensitive)
- SUB1 (SUB1 regulator of transcription)
- ASXL2 (ASXL transcriptional regulator 2)
- NUP98 (nucleoporin 98 and 96 precursor)
- BCR (BCR activator of RhoGEF and GTPase)
- EIF4E (eukaryotic translation initiation factor 4E)
- GATA2 (GATA binding protein 2)
- CDKN2B (cyclin dependent kinase inhibitor 2B)
